Organism: Homo sapiens
Source: Human Phenotype Ontology gene annotations

Genes with this phenotype in their diseases (2):
- SREBF1 (sterol regulatory element binding transcription factor 1): hereditary mucoepithelial dysplasia (OMIM:158310)
- ADAM17 (ADAM metallopeptidase domain 17): Neonatal erythroderma-autoinflammation-inflammatory bowel disease syndrome (ORPHA:294023, frequent)

Phenotype: Chronic monilial nail infection
Chronic infection of the nails by Candida species.
Identifier: HP:0008396
Synonyms: Fungal infection of the nail
Parent terms: is a Abnormal nail morphology
